Organism: Mus musculus
Source: miEAA, GO Annotations indirect mature

microRNAs (11):
mmu-miR-296-3p, mmu-miR-30b-3p, mmu-miR-34b-5p, mmu-miR-155-5p, mmu-miR-133a-3p, mmu-miR-124-3p, mmu-miR-298-5p, mmu-miR-19a-3p, mmu-miR-31-5p, mmu-miR-351-5p, mmu-miR-125b-5p

microRNA set: negative regulation of oxidative phosphorylation (GO:0090324)
